Gene list: membrane-enclosed lumen
Species: Homo sapiens
Database: Harmonizome dataset GO Cellular Component Annotations 2015
Description: The enclosed volume within a sealed membrane or between two sealed membranes. Encompasses the volume enclosed by the membranes of a particular organelle, e.g. endoplasmic reticulum lumen, or the space between the two lipid bilayers of a double membrane surrounding an organelle, e.g. nuclear envelope lumen. (Gene Ontology, GO_0031974)
Link: http://amigo.geneontology.org/amigo/term/GO:0031974
Set type: cellular component

Genes (717):
ECI2, MMRN1, P4HA1, ADA, MLYCD, CNPY3, BCAT2, DIABLO, TPP1, COL22A1, THEM5, SERPINA1, PAOX, GIP, ARSJ, YARS2, SOD3, HGF, GC, DBT, GPC5, LYRM7, RAB38, PDGFB, ALAS1,
CASQ1, CASQ2, FDX2, COL11A1, CALU, MUC5B, PDGFC, POGLUT2, NDUFS5, SMPD1, HSP90AA1, FXN, NFS1, AGPS, DLST, ERAP2, PSAP, PRLR, B2M, CHCHD5, DCN, COL15A1, PPIF, MUC21, MCEE,
PCSK6, PRODH, GCDH, SDHAF3, PMPCB, ACTN1, RAB32, CCAR2, POLG2, SERPING1, FECH, WNT3, COL8A1, DHFR2, CD63, DTYMK, PDGFD, ADAMTS5, PDIA2, PRDX5, FGA, PDGFA, OTC, GATM, PLG,
SPARC, COL3A1, F5, PMPCA, HRG, ALDH4A1, OGDHL, WNT1, SYNE2, DEFA4, PDK2, PDIA3, IDH3G, MINPP1, F8, VEGFC, ADAMTSL4, ADAMTS13, ARSF, PTGES, GPC1, GPX7, PYCR1, INS, APOE,
SCP2, THEM4, PARG, LONP2, MARS2, GBA1, TIMM9, COL6A2, SHC1, COL4A2, IDE, WNT3A, NARS2, TK2, SUOX, EDEM2, ADPRS, TF, EARS2, ALB, OAT, TXNRD2, IFI30, LGMN, AUH,
COL6A3, SRGN, COL26A1, MMAB, VEGFD, PTCD1, MUC15, RAB33B, SAA1, GPT2, ECI1, VEGFB, PRELID3A, CRAT, ACADL, ACAD8, ECHS1, CTSF, SUCLG1, ACOX3, NDUFA9, COL1A2, ARSL, BCHE, AGXT,
ATXN3, GSTK1, THBS1, PDE2A, DUSP21, PRDX3, MYOC, NT5M, FLT3, PARS2, HSPH1, CROT, NDUFB7, CBLIF, TIMP1, PLBD2, C1QBP, ACTN2, TGFB1, GNS, COL12A1, SELENOF, PDSS1, TFB1M, GCG,
RCN1, ADAMTS7, TXNIP, ACSM3, PCCB, RDH5, LTF, CHCHD7, GLS, COL4A4, GFER, BCKDHA, HSD3B1, DLAT, FKBP7, FASLG, ERLEC1, FDXR, ARSA, ERP29, PABPC5, PAM16, TXNDC5, FOXRED2, MTG1,
SDC4, FH, IDS, AGXT2, SDF4, TXNDC12, UQCC2, POGLUT1, PRIMPOL, ERAP1, F10, PDIA4, COL23A1, CYP2W1, MMP16, NDUFAB1, HMGCL, PRELP, PDK1, ADAMTSL1, PRELID2, GLB1, HSPA5, EGFR, BCO2,
EDEM3, FLAD1, GFM2, COL4A6, VEGFA, ALDH6A1, PDK4, HSD3B2, PPIB, TOR2A, ISCU, ARSG, SOD2, ERO1A, PTPRN2, GLA, MRPL58, IVD, OPA1, MMAA, CYP27A1, AADAT, SIL1, COL11A2, IDH3A,
PANK2, ALDH5A1, MTRF1L, NGF, ACSM4, TST, OMD, PCSK5, FBXL4, SCG3, HRC, DGUOK, SCGB3A2, CD4, CARS2, GRPEL1, IARS2, F7, WNT7B, COL7A1, RAD51, PEX7, ALKBH7, CTSS, HSP90B1,
IGF2, HIBCH, BTD, REXO2, HS3ST1, HACL1, TGFB3, HBB, SDHAF1, NARF, HPSE, COX6B2, TP53, MUC6, TOR1A, FN1, FMOD, TFAM, COL21A1, COL4A1, GOLPH3, FABP1, ACSM2A, COL28A1, IGF2R,
CTSL, ALDOA, LYN, ACADM, SDF2L1, MICU1, ALAS2, CPOX, NAGS, COL9A2, PDHA1, LRPAP1, GALNS, ACSM2B, TIMM10B, PCK2, COL19A1, SIRT3, TXNDC16, PRF1, ARL2, TGFB2, COL16A1, EDN1, GLUD1,
SSBP1, MUC13, SLC27A2, COX6B1, BAAT, SHH, CES1, COX17, COL4A3, MUC7, GALC, NLN, PROC, TRIAP1, TIMM8A, WNT4, DMGDH, ACADSB, ADHFE1, CSPG5, MTERF2, COL1A1, CEP89, SERPINE1, NUDT9,
BCL2L1, FGR, ARL2BP, GUSB, ABCD3, CHCHD10, CANX, H6PD, PDIA5, TIMM44, SDC3, AK2, NUDT1, MTTP, PRELID3B, UGGT1, CTSK, ETHE1, SUCLA2, NDUFA8, SDHAF4, P4HB, ARSH, CTSB, CALR,
TWNK, PCCA, KARS1, NEU1, PPM1K, ACSM5, AK3, CFD, COL5A2, MUC17, HYOU1, NEU4, P4HA2, BLZF1, BLOC1S1, EOGT, PPOX, PRDX1, MCL1, ETFDH, DNAJC3, COL6A1, BDH1, CS, GHRL,
DNAJB11, SORL1, CTSD, ARSB, MUCL1, CES3, ACADVL, PLAUR, HSD17B4, PDGFRB, MTERF1, ARSD, LRRK2, COL4A5, FKBP14, SPON1, CYCS, AMACR, FDX1, HTRA2, SUCLG2, PROS1, GPX8, COL2A1, PDP1,
CBR4, ALDH7A1, POLRMT, TMEM43, SERPINH1, CRTAP, CERCAM, PDP2, COASY, IDH1, PITRM1, SGSH, GLS2, NAGLU, GUF1, APOA1, PRKCSH, GSR, ACAA1, TIMM10, BGN, WNT7A, ERP27, PDHX, CLPX,
ATP5F1B, ATG4D, COL25A1, HP, HSD17B8, COL14A1, TMSB4X, KERA, BCKDHB, NR3C1, FURIN, AIFM1, ME3, HMGCS2, SIRT5, ACOX2, PNPT1, TFB2M, ACO2, GBF1, CFP, TCN2, HIBADH, RCN2, F2,
P3H1, CTSA, CACYBP, AGRP, POMC, ATP5PB, SUPV3L1, MTG2, MBTPS1, ALDH1B1, GRHPR, ETFB, HPX, DEFA6, MYDGF, COL17A1, DNAJA3, SRL, FAR1, GNPAT, MMUT, CHPF, COL9A1, PDE12, FMO1,
SERPINF2, TOR3A, RESP18, COL27A1, HSPG2, ACOX1, ARG2, CD74, GM2A, GADD45GIP1, COL5A1, SARDH, ATP5F1D, COL20A1, IDH2, GFM1, P4HA3, FGG, PCSK1, LUM, BCAN, D2HGDH, COL18A1, TMLHE, PDHB,
MUC16, FKBP10, GLYAT, SUMF2, FARS2, WNT6, COQ3, CES2, GPC2, GOT2, TARS2, MUC20, MMP14, SARS2, CPS1, CLN6, LEFTY2, WNT5A, DHRS2, NCAN, MZB1, CLU, SCARB2, HYAL1, CAT,
ACP2, LNPEP, WARS2, MLIP, SDC1, GAS6, MALSU1, HSD17B10, ARSI, DBH, MRRF, TUBB, LARS2, SHMT2, CYP11A1, KNG1, ALDH2, MUC1, GPC6, COL8A2, JAK2, POGLUT3, DEFB1, HAGH, PDPR,
CLPP, ATP5F1E, QARS, PPA2, CALR3, PCSK2, RNASET2, CA5B, STS, WNT5B, ACSM1, PIN4, FAR2, PINK1, ERP44, TEFM, GPX1, RCN3, GPC4, ETFBKMT, NTF4, VCAN, CIAPIN1, ERAL1, GPC3,
PDIA6, FPGS, FGB, MICU2, IBA57, DARS2, ERBB4, ACOT8, TIMM23, IDH3B, PDSS2, HSPA1L, MMP11, MIPEP, HADH, NDUFA10, ATP5F1C, TYMS, ACAT1, MDH2, P3H2, ATP5F1A, PF4, COX19, CD1E,
SDHAF2, MCCC1, ETFA, PDK3, MUC4, TXN2, DLD, UGGT2, TDRD7, OS9, STAR, ASAH1, COL24A1, AASS, SOD1, DAO, EGF, CTSV, GARS1, F13A1, NME4, TRMT5, LONP1, DECR1, COA7,
PROZ, ACADS, HAO1, IGF1, COLGALT2, SUMF1, OGN, COLGALT1, ATXN3L, TOR1B, HARS2, PRELID1, DNAJB9, DNAJC10, HEXA, ABAT, HEXB, ACSS1, CA5A, PARK7, PACS2, GRPEL2, PPIL2, TRAP1, PHYH,
HSPD1, DEFA3, A2M, CSPG4, TRDN, ME2, DAPK2, OXCT1, AGRN, APOA2, P3H3, HSPE1, IDUA, SDC2, F9, ALOX5, NDUFS1, STOML2, COL5A3, RARS2, VWF, PDHA2, CHCHD4, PC, DEFA5,
MCCC2, SIRT4, APP, MUC2, APOB, ZG16, OGDH, COL13A1, COL9A3, CUBN, LYRM4, ACTN4, GANAB, GOLIM4, PPBP, COL10A1, ARSK
